Organism: Homo sapiens
Source: Enrichr library Reactome 2022
Set type: genes taking part in a curated pathway
Resource: https://reactome.org/download-data

Genes (9):
- IL9 (interleukin 9)
- JAK3 (Janus kinase 3)
- STAT5B (signal transducer and activator of transcription 5B)
- IL2RG (interleukin 2 receptor subunit gamma)
- STAT5A (signal transducer and activator of transcription 5A)
- JAK1 (Janus kinase 1)
- STAT3 (signal transducer and activator of transcription 3)
- IL9R (interleukin 9 receptor)
- STAT1 (signal transducer and activator of transcription 1)

Set: Interleukin-9 Signaling R-HSA-8985947
